# mitogen-activated protein kinase binding

Organism: Homo sapiens
Source: Gene Ontology annotations
Aspect: molecular function
Evidence codes: EXP inferred from experiment; IBA biological aspect of ancestor; IDA direct assay; IEA electronic annotation; IMP mutant phenotype; IPI physical interaction; ISS sequence or structural similarity

Binding to a mitogen-activated protein kinase.

Genes annotated directly (25):
- ABL1 (ABL proto-oncogene 1, non-receptor tyrosine kinase): enables, IPI with PAK2 PMID:11121037
- ACE (angiotensin I converting enzyme): enables, IPI with MAPK8 PMID:14615289
- ATF7 (activating transcription factor 7): enables, IDA PMID:10376527
- CDK5RAP3 (CDK5 regulatory subunit associated protein 3): enables, IPI with MAPK14 PMID:21283629
- DUSP1 (dual specificity phosphatase 1): enables, ISS; IEA
- DUSP16 (dual specificity phosphatase 16): enables, IPI with MAPK1 PMID:11489891
- DUSP2 (dual specificity phosphatase 2): enables, IEA
- GCH1 (GTP cyclohydrolase 1): enables, IPI with MAPK12 (occurs in astrocyte) PMID:19294699; IPI with MAPK10 (occurs in astrocyte) PMID:19294699
- MAP2K4 (mitogen-activated protein kinase kinase 4): enables, EXP (has input MAPK8) PMID:34439869
- MAP2K7 (mitogen-activated protein kinase kinase 7): enables, EXP (has input MAPK8) PMID:25737554; IPI with MAPK8 PMID:25737554
- MAPK7 (mitogen-activated protein kinase 7): enables, IPI with NFE2L2 PMID:23043106
- MAPK8IP1 (mitogen-activated protein kinase 8 interacting protein 1): enables, EXP (has input MAPK8) PMID:39999166; IMP (has input MAPK8) PMID:39999166; IPI with MAPK8 PMID:39999166
- MAPKAPK2 (MAPK activated protein kinase 2): enables, IBA
- MAPKAPK3 (MAPK activated protein kinase 3): enables, IBA
- MAPKAPK5 (MAPK activated protein kinase 5): enables, IBA; IEA
- MICAL2 (microtubule associated monooxygenase, calponin and LIM domain containing 2): enables, ISS; IEA
- NBR1 (NBR1 autophagy cargo receptor): enables, ISS; IEA
- PPM1D (protein phosphatase, Mg2+/Mn2+ dependent 1D): enables, IPI with MAPK14 PMID:21283629; IBA
- PRKG2 (protein kinase cGMP-dependent 2): enables, IMP PMID:33106379
- PTPRJ (protein tyrosine phosphatase receptor type J): enables, IPI with MAPK1 PMID:19494114
- RPS6KA1 (ribosomal protein S6 kinase A1): enables, EXP (has input MAPK1) PMID:23519423
- SIRT1 (sirtuin 1): enables, IPI with MAPK8 PMID:20027304
- STAU2 (staufen double-stranded RNA binding protein 2): enables, IEA
- TNIP1 (TNFAIP3 interacting protein 1): enables, IDA PMID:12220502; IBA
- TPR (translocated promoter region, nuclear basket protein): enables, IDA PMID:18794356

Shown not to apply (1):
- DIRAS1 (DIRAS family GTPase 1): enables, IPI with RAF1 PMID:12194967; IPI with BRAF PMID:12194967

Further genes annotated to more specific terms (5):
MAPK14, DUSP10, PRMT1, NFATC1, TAB1

Identifier: GO:0051019
Synonyms: MAP kinase binding; MAPK binding
Parent terms: is a protein kinase binding
Child terms with annotated genes: mitogen-activated protein kinase p38 binding (7)
